Organism: Homo sapiens
Source: miEAA, NPInter precursor

microRNAs (1):
- hsa-mir-150

microRNA set: VPS9D1-AS1
